Organism: Gallus gallus
Source: Gene Ontology annotations
Aspect: molecular function
Evidence codes: IEA electronic annotation

Genes annotated directly (2):
- SUMF1 (sulfatase modifying factor 1): enables, IEA
- PARK7 (Parkinsonism associated deglycase): enables, IEA

GO term: cupric ion binding
Binding to a cupric ion, copper(2+).
Identifier: GO:1903135
Synonyms: copper(2+)binding; Cu(2+) binding; Cu(II) binding
Parent terms: is a copper ion binding
